Organism: Bos taurus
Source: Gene Ontology annotations
Aspect: biological process
Evidence codes: IEA electronic annotation

Genes annotated directly (3):
- MTHFD2L (methylenetetrahydrofolate dehydrogenase (NADP+ dependent) 2 like): involved in, IEA
- MTHFD1L (methylenetetrahydrofolate dehydrogenase (NADP+ dependent) 1 like): involved in, IEA
- MTHFD2 (methylenetetrahydrofolate dehydrogenase (NADP+ dependent) 2, methenyltetrahydrofolate cyclohydrolase): involved in, IEA

Further genes annotated to more specific terms (12):
- ALDH1L1 (aldehyde dehydrogenase 1 family member L1)
- ALDH1L2 (aldehyde dehydrogenase 1 family member L2)
- DHFR (dihydrofolate reductase)
- FPGS (folylpolyglutamate synthase)
- GCH1 (GTP cyclohydrolase 1)
- GGH (gamma-glutamyl hydrolase)
- MTHFR (methylenetetrahydrofolate reductase)
- MTR (5-methyltetrahydrofolate-homocysteine methyltransferase)
- MTRR (5-methyltetrahydrofolate-homocysteine methyltransferase reductase)
- SHMT1 (serine hydroxymethyltransferase 1)
- SHMT2 (serine hydroxymethyltransferase 2)
- SLC46A1 (solute carrier family 46 member 1)

GO term: folic acid-containing compound metabolic process
The chemical reactions and pathways involving a folic acid-containing compound, i.e. any of a group of heterocyclic compounds based on the pteroic acid skeleton conjugated with one or more L-glutamic acid or L-glutamate units.
Identifier: GO:0006760
Synonyms: folate and derivative metabolic process; folate and derivative metabolism; folate-containing compound metabolic process; folate-containing compound metabolism; folic acid and derivative metabolic process; folic acid and derivative metabolism
Parent terms: is a modified amino acid metabolic process; is a pteridine-containing compound metabolic process
Child terms with annotated genes: folic acid-containing compound biosynthetic process (10); folic acid-containing compound catabolic process (2); dihydrofolate metabolic process (1); tetrahydrofolate metabolic process (12); folic acid metabolic process (2); tetrahydrofolylpolyglutamate metabolic process (2)
